GO term: protein adenylylation
Species: Mus musculus
Database: Gene Ontology annotations
Description: The addition of an adenylyl group (adenosine 5'-monophosphate; AMP) to a protein amino acid.
Identifier: GO:0018117
Synonyms: protein adenylation; protein amino acid adenylylation; protein AMPylation
Parent terms: is a protein nucleotidylation
Aspect: biological process
Evidence codes: IBA biological aspect of ancestor; ISO sequence orthology; ISS sequence or structural similarity

Genes annotated directly (2):
- Ficd (FIC domain containing): involved in, ISS; IBA; ISO
- Selenoo (selenoprotein O): involved in, ISO
